# gill filament

Organism: Homo sapiens
Source: Harmonizome dataset TISSUES Text-mining Tissue Protein Expression Evidence Scores
Set type: tissue
Association: protein-tissue associations from automated text-mining of biomedical literature
Measurement: association by text-mining

The thread-like, soft, red respiratory and excretory structure projecting outward from the gill arch. (BRENDA Tissue and Enzyme Source Ontology, BTO_0002150)

Genes (64):
DNAH8, AGAP2, PCNP, TCF7L1, SLC9A3, AHR, ATP1A2, ATP11A, USP9X, CXXC5, TLX1, SNRPA, WRNIP1, CBLN1, FOXF1, TLX3, FRY, OSCAR, MTSS1, GSTA3, GSTA4, GSTA2, GSTA1, ATP6V0A1, SAA1,
IRAK4, CUL1, PPP3R1, CLCN3, ADH5, CFTR, FGF3, FOXN1, PLA2G6, TCF7, MCF2, NPR3, ARPP21, CLDN3, IGF1, LBR, STC1, MUC5B, CLDN4, ADSL, PPIG, ATP12A, ATP4A, LEF1, GUCY2C,
NPR1, SLC18A3, PRDX5, AICDA, HMGA2, CCKAR, FGF8, FOXP2, FCGR1A, SMAD7, UGT1A3, BCHE, CYP1B1, CCL4
